Organism: Canis lupus familiaris
Source: Gene Ontology annotations
Aspect: biological process
Evidence codes: IBA biological aspect of ancestor; IEA electronic annotation

Genes annotated directly (1):
- FBXO7 (F-box protein 7): involved in, IBA; IEA

Further genes annotated to more specific terms (12):
- AMBRA1 (autophagy and beclin 1 regulator 1)
- ATP5IF1 (ATP synthase inhibitory factor subunit 1)
- CDC37 (cell division cycle 37, HSP90 cochaperone)
- CERS1 (ceramide synthase 1)
- DELE1 (DAP3 binding cell death enhancer 1)
- HDAC6 (histone deacetylase 6)
- HK2 (hexokinase 2)
- HTT (huntingtin)
- HUWE1 (HECT, UBA and WWE domain containing E3 ubiquitin protein ligase 1)
- PINK1 (PTEN induced kinase 1)
- PRKN (parkin RBR E3 ubiquitin protein ligase)
- SLC25A4 (solute carrier family 25 member 4)

GO term: positive regulation of autophagy of mitochondrion
Any process that activates or increases the frequency, rate or extent of mitochondrion degradation by autophagy.
Identifier: GO:1903599
Synonyms: up regulation of mitophagy; up-regulation of mitophagy; upregulation of mitophagy
Parent terms: is a positive regulation of autophagy; is a regulation of autophagy of mitochondrion
Regulates: positively regulates autophagy of mitochondrion
Child terms with annotated genes: positive regulation of mitophagy (13)
